PMC4102598-ppat.1004274.s014.xlsx-Up- Or Down-regulated Gene IDs-Unnamed 14
Homo sapiens, Enrichr library Rummagene signatures

Study: PMC4102598
Set type: gene sets mined from supplementary tables of open-access papers
Resource: https://rummagene.com/

Labelled up (111):
SERPINE1, EREG, ATAD3C, IL11, SNAI2, CGB8, CGB2, ATAD3B, SH2B3, FRMD6, CD44, CD59, GLIPR1, CGB1, KLF2, SBDS, LIF, RND3, TFPI2, ATAD3A, PDGFA, ITGA6, MMP1, SOAT1, INHBA,
THBS1, FJX1, PODXL, UXS1, ERGIC2, CGB7, PEG10, SAT1, PTX3, CXCL5, CCT5, SPARC, CGB5, HOXD9, BTG3, PIEZO1, GFRA1, ANXA3, ATP13A3, MMP7, CGB3, NCEH1, HNRNPAB, MOK, ANKRD1,
SERPINE2, IGFBP3, ELL2, CCT2, SLC39A6, CD55, RGS2, AKAP12, CNN3, MT1X, SLC4A7, CXCL6, ABCE1, F3, ODC1, RAD18, MMGT1, CAPRIN2, LAYN, CCNE1, RHOB, TM4SF19, LAMC2, SIK1, PLAUR,
HNRNPH2, ANGPTL4, RRM2, B3GNT5, RFC3, SPCS3, G0S2, CCL20, ETS1, UAP1, GTPBP4, PUM3, FSTL1, THBS2, KCNMA1, NT5E, KLF6, DUSP5, VGLL4, CCND1, POGLUT2, TAGLN, SGK1, CYCS, DUSP1,
MT2A, LOXL2, METAP2, ID1, CDC6, FOSL1, LHB, ELAVL1, MYBL2, HMGA2, SLC19A2
